# telomerase activity

Organism: Canis lupus familiaris
Source: Gene Ontology annotations
Aspect: molecular function
Evidence codes: IBA biological aspect of ancestor; IEA electronic annotation; ISS sequence or structural similarity

Catalysis of the reaction: a 2'-deoxyribonucleoside 5'-triphosphate + DNA(n) = diphosphate + DNA(n+1) using an internal RNA template that encodes the telomeric repeat sequence.

Genes annotated directly (5):
- TEP1 (telomerase associated protein 1): contributes to, IBA; IEA | enables, IEA
- TERT (telomerase reverse transcriptase): enables, IEA; IBA; ISS
- TERF2 (telomeric repeat binding factor 2): contributes to, IBA; IEA | enables, IEA
- DKC1 (dyskerin pseudouridine synthase 1): enables, IEA
- TERF1 (telomeric repeat binding factor 1): contributes to, IBA; IEA | enables, IEA

Complexes and other annotated entities (1):
- familiaris (dog) lncRNA (ENSCAFG00040010565.1): enables, IEA

Identifier: GO:0003720
Synonyms: telomerase RNA reverse transcriptase activity; telomerase, catalyst
Parent terms: is a RNA-directed DNA polymerase activity
